Organism: Sus scrofa
Source: Gene Ontology annotations
Aspect: molecular function
Evidence codes: IEA electronic annotation

Genes annotated directly: enables, IEA (4):
- GDNF
- NRTN (neurturin)
- PSPN (persephin)
- ARTN (artemin)

GO term: glial cell-derived neurotrophic factor receptor binding
A growth factor that binds selectively and non-covalently to glial cell-derived neurotrophic factor receptors.
Identifier: GO:0030116
Parent terms: is a growth factor receptor binding
